Organism: Homo sapiens
Source: Gene Ontology annotations
Aspect: molecular function
Evidence codes: IBA biological aspect of ancestor; IPI physical interaction

Genes annotated directly (1):
- CCR7: enables, IPI with UniProtKB:O70460 PMID:9507024; IBA

GO term: chemokine (C-C motif) ligand 19 binding
Binding to chemokine (C-C motif) ligand 19.
Identifier: GO:0035757
Synonyms: CCL19 binding
Parent terms: is a C-C chemokine binding
